microRNA set: positive regulation of pseudopodium assembly (GO:0031274)
Species: Rattus norvegicus
Database: miEAA, GO Annotations indirect mature

microRNAs (1):
rno-miR-193b-3p
